Relations of Homo sapiens ACO2 in curated interaction databases, through Pathway Commons

ACO2 interacts with ACAA2 (BioGRID) [PMID 22939629]; ACAT1 (BioGRID) [PMID 22939629]; ACOT7 (BioGRID) [PMID 35008187]; ACTG1 (BioGRID) [PMID 27684187]; ACTN4 (BioGRID) [PMID 24981860]; ADPRS (BioGRID) [PMID 31536960]; ADSL (BioGRID) [PMID 27684187]; AGR2 (BioGRID) [PMID 30575818]; AK2 (BioGRID) [PMID 31536960]; AK3 (BioGRID) [PMID 22939629]; AKR1A1 (BioGRID) [PMID 35831314]; AKR1C2 (BioGRID) [PMID 35831314]; ALDH4A1 (BioGRID) [PMID 31536960]; ALDH5A1 (BioGRID) [PMID 26344197]; ALDOA (BioGRID) [PMID 26344197]; ALDOC (BioGRID) [PMID 26344197]; API5 (BioGRID) [PMID 27684187]; APP (BioGRID) [PMID 21832049]; ARCN1 (BioGRID) [PMID 31536960]; ARHGAP24 (BioGRID) [PMID 36168627]; ARL6IP4 (BioGRID) [PMID 27684187]; ASB9 (BioGRID) [PMID 24337577]; ATG16L1 (BioGRID) [PMID 30196744]; ATP1B1 (BioGRID) [PMID 26344197]; ATP5F1A (BioGRID) [PMID 27684187].
ACO2 interacts with ATP5PB (BioGRID) [PMID 26344197]; ATP5PF (BioGRID) [PMID 26344197]; ATXN1L (BioGRID) [PMID 16713569]; BAG2 (BioGRID) [PMID 27684187]; BCL6 (BioGRID) [PMID 35008187]; BIRC3 (BioGRID) [PMID 30948266]; BROX (BioGRID) [PMID 35831314]; BUB3 (BioGRID) [PMID 27684187]; C5AR2 (IntAct/BioGRID) [PMID 28298427]; CACYBP (BioGRID) [PMID 27684187]; CAD (BioGRID) [PMID 27684187]; CANX (BioGRID) [PMID 24981860]; CAPZB (BioGRID) [PMID 27684187]; CDC34 (BioGRID) [PMID 29564676]; CDC42 (BioGRID) [PMID 31478661]; CFL1 (BioGRID) [PMID 27684187]; CFTR (IntAct) [PMID 36012204]; CHCHD3 (BioGRID) [PMID 27684187]; CKB (BioGRID) [PMID 26344197]; CLIC1 (BioGRID) [PMID 31536960]; CLIC4 (BioGRID) [PMID 31536960]; CLPP (IntAct/BioGRID) [PMID 26058080, 31056398, 32628020]; CMPK1 (BioGRID) [PMID 31536960]; COA7 (BioGRID) [PMID 31536960]; COLEC10 (HPRD) [PMID 16236267].
ACO2 interacts with CS (BioGRID) [PMID 34079125]; CSE1L (BioGRID) [PMID 27684187]; CTNNB1 (BioGRID) [PMID 27684187]; DARS1 (BioGRID) [PMID 27684187]; DDX39B (BioGRID) [PMID 27684187]; DHX15 (BioGRID) [PMID 27684187]; EGFR (IntAct/BioGRID) [PMID 34591612]; EIF3I (BioGRID) [PMID 27684187]; EIF4A3 (BioGRID) [PMID 27684187]; EIF6 (BioGRID) [PMID 27684187]; EMD (BioGRID) [PMID 27684187]; ENO1 (BioGRID) [PMID 31536960]; EPRS1 (BioGRID) [PMID 27684187]; ERP44 (BioGRID) [PMID 24981860]; ESD (BioGRID) [PMID 26344197, 35831314]; ETHE1 (BioGRID) [PMID 31536960]; EZH2 (BioGRID) [PMID 36517590]; FDX1 (BioGRID) [PMID 31536960]; FDX2 (BioGRID) [PMID 31536960]; FNDC3A (BioGRID) [PMID 32963011]; GATD3 (BioGRID) [PMID 31536960, 35831314]; GCSH (BioGRID) [PMID 31536960]; GDI1 (BioGRID) [PMID 27684187]; GGH (BioGRID) [PMID 24981860]; GLOD4 (BioGRID) [PMID 31536960].
ACO2 interacts with GLRX5 (BioGRID) [PMID 31536960]; GNB1 (BioGRID) [PMID 27684187]; GPD1 (BioGRID) [PMID 26344197]; GPD1L (BioGRID) [PMID 26344197]; GPD2 (BioGRID) [PMID 26344197]; GPI (BioGRID) [PMID 27684187, 31536960]; GRHPR (BioGRID) [PMID 31536960]; GSTO1 (BioGRID) [PMID 31536960]; GSTP1 (BioGRID) [PMID 31536960]; H3C1 (BioGRID) [PMID 27684187]; H3C10 (BioGRID) [PMID 27684187]; H3C11 (BioGRID) [PMID 27684187]; H3C12 (BioGRID) [PMID 27684187]; H3C2 (BioGRID) [PMID 27684187]; H3C3 (BioGRID) [PMID 27684187]; H3C4 (BioGRID) [PMID 27684187]; H3C6 (BioGRID) [PMID 27684187]; H3C7 (BioGRID) [PMID 27684187]; H3C8 (BioGRID) [PMID 27684187]; HDHD3 (BioGRID) [PMID 31536960]; HINT2 (BioGRID) [PMID 31536960]; HMGCL (BioGRID) [PMID 35831314]; HMGCS1 (BioGRID) [PMID 27684187]; HNF4A (BIND) [PMID 14988562]; HNRNPH1 (BioGRID) [PMID 27684187].
ACO2 interacts with HSCB (IntAct/BioGRID) [PMID 28380382]; HSPA5 (BioGRID) [PMID 27684187]; HSPA8 (BioGRID) [PMID 27684187]; HSPA9 (BioGRID) [PMID 27684187]; HSPD1 (BioGRID) [PMID 27684187]; HSPH1 (BioGRID) [PMID 27684187]; HUWE1 (BioGRID) [PMID 27684187]; IDH2 (BioGRID) [PMID 24981860]; IDH3A (BioGRID) [PMID 26344197]; IDH3G (BioGRID) [PMID 26344197]; IDI1 (BioGRID) [PMID 35831314]; IMMT (BioGRID) [PMID 27684187]; ITGA4 (BioGRID) [PMID 22623428]; KBTBD4 (BioGRID) [PMID 33417871]; KDM4C (IntAct/BioGRID) [PMID 24981860]; KIF14 (BioGRID) [PMID 31586073]; LINC00632 (BioGRID) [PMID 36527092]; LMNA (BioGRID) [PMID 27684187]; LOXL2 (BioGRID) [PMID 31409639]; LRRK2 (IntAct) [PMID 31046837]; MAPT (IntAct) [PMID 35063084]; MDH1 (BioGRID) [PMID 35831314]; MLH1 (IntAct) [PMID 20706999]; MPST (BioGRID) [PMID 31536960]; MYC (BioGRID) [PMID 29467282].
ACO2 interacts with MYH7B (BioGRID) [PMID 26344197]; MYL6 (BioGRID) [PMID 27684187]; NDUFAB1 (BioGRID) [PMID 31536960]; NEK7 (IntAct/BioGRID) [PMID 32707033]; NENF (BioGRID) [PMID 31536960]; NFU1 (BioGRID) [PMID 27684187]; NHERF1 (BioGRID) [PMID 27684187]; NIT2 (BioGRID) [PMID 31536960]; NR2C2 (BioGRID) [PMID 30463901]; NTRK1 (BioGRID) [PMID 25921289]; NUP35 (BioGRID) [PMID 32344865]; OAT (BioGRID) [PMID 27684187]; OLA1 (BioGRID) [PMID 27684187]; PABPC1 (BioGRID) [PMID 27684187]; PARK7 (BioGRID) [PMID 31536960]; PCBP1 (BioGRID) [PMID 27684187]; PDHA1 (BioGRID) [PMID 34079125]; PDK1 (IntAct/BioGRID) [PMID 29568061]; PDP1 (BioGRID) [PMID 31536960]; PGLS (BioGRID) [PMID 31536960]; PGM1 (BioGRID) [PMID 31536960]; PIK3R1 (BioGRID) [PMID 26839216]; PIR (BioGRID) [PMID 35831314]; PITPNB (BioGRID) [PMID 26344197]; PMM2 (BioGRID) [PMID 35831314].
ACO2 interacts with POLDIP2 (BioGRID) [PMID 31536960]; PPP1CA (IntAct) [PMID 25593058]; PPP1CB (BioGRID) [PMID 27684187]; PRDX1 (BioGRID) [PMID 27684187]; PRDX2 (BioGRID) [PMID 27684187]; PRDX5 (BioGRID) [PMID 27684187]; PRDX6 (BioGRID) [PMID 31536960]; PRKN (BioGRID) [PMID 35256949, 35509820]; PRMT5 (BioGRID) [PMID 27684187]; PSMD4 (BioGRID) [PMID 12601813, 27684187]; RACK1 (BioGRID) [PMID 27684187]; RBM39 (BioGRID) [PMID 28302793]; RHOQ (BioGRID) [PMID 27684187]; RIPK4 (IntAct/BioGRID) [PMID 32707033]; RPL11 (BioGRID) [PMID 27684187]; RPL12 (BioGRID) [PMID 27684187]; RPL23 (BioGRID) [PMID 27684187]; RPL23A (BioGRID) [PMID 27684187]; RPL30 (BioGRID) [PMID 27684187]; RPL31 (BioGRID) [PMID 27684187]; RPL5 (BioGRID) [PMID 27684187]; RPS11 (BioGRID) [PMID 27684187]; RPS12 (BioGRID) [PMID 27684187]; RPS13 (BioGRID) [PMID 27684187]; RPS14 (BioGRID) [PMID 27684187].
ACO2 interacts with RPS15A (BioGRID) [PMID 27684187]; RPS18 (BioGRID) [PMID 27684187]; RPS2 (BioGRID) [PMID 27684187]; RPS20 (BioGRID) [PMID 27684187]; RPS24 (BioGRID) [PMID 27684187]; RPS26 (BioGRID) [PMID 27684187]; RPS27A (BioGRID) [PMID 27684187]; RPS3 (BioGRID) [PMID 27684187]; RPS4X (BioGRID) [PMID 27684187]; RPS5 (BioGRID) [PMID 27684187]; RPS9 (BioGRID) [PMID 27684187]; RUVBL1 (BioGRID) [PMID 27684187]; RUVBL2 (BioGRID) [PMID 27684187]; SCP2 (BioGRID) [PMID 31536960]; SHMT2 (BioGRID) [PMID 24981860]; SIN3A (BioGRID) [PMID 22939629]; SLC25A3 (BioGRID) [PMID 27684187]; SOD1 (IntAct/BioGRID) [PMID 29128334, 31536960]; SOD2 (BioGRID) [PMID 26344197]; SPR (BioGRID) [PMID 35831314]; SPTBN1 (BioGRID) [PMID 27684187]; SRRM2 (BioGRID) [PMID 16159877]; SUMO2 (BioGRID) [PMID 27684187]; TCIM (IntAct/BioGRID) [PMID 30021884]; TCP1 (BioGRID) [PMID 27684187].
ACO2 interacts with TENT5C (BioGRID) [PMID 32963011]; THEM4 (BioGRID) [PMID 31536960]; TMPO (BioGRID) [PMID 27684187]; TNIP1 (BioGRID) [PMID 36898370]; TNPO1 (BioGRID) [PMID 27684187]; TP53 (IntAct/BioGRID) [PMID 35140242]; TPI1 (BioGRID) [PMID 31536960]; TRAP1 (BioGRID) [PMID 34079125]; TRIM25 (BioGRID) [PMID 29117863]; TRIM33 (BioGRID) [PMID 36261009]; TRIM67 (BioGRID) [PMID 36215168]; TSFM (BioGRID) [PMID 32877691]; TUBB (BioGRID) [PMID 27684187]; TUBB3 (BioGRID) [PMID 27684187]; TXNL1 (BioGRID) [PMID 31536960]; UCHL1 (BioGRID) [PMID 31536960]; VAPA (BioGRID) [PMID 26344197]; VCAM1 (IntAct/BioGRID) [PMID 19738201, 22623428]; VCP (BioGRID) [PMID 35562734]; VIRMA (BioGRID) [PMID 29507755]; WDR5 (BioGRID) [PMID 33022573]; XRCC6 (BioGRID) [PMID 27684187]; YAF2 (BioGRID) [PMID 27684187]; ZDHHC5 (IntAct) [PMID 31402609]; ZRANB1 (BioGRID) [PMID 35944360].